# accumbens

Organism: Homo sapiens
Source: Harmonizome dataset GeneRIF Biological Term Annotations
Set type: biological term
Association: gene-biological term associations from literature-supported statements describing functions of genes
Measurement: association by literature curation

Genes (26):
- ARRB2 (arrestin beta 2)
- BDNF (brain derived neurotrophic factor)
- CAMK4 (calcium/calmodulin dependent protein kinase IV)
- CARTPT (CART prepropeptide)
- CHRNA6 (cholinergic receptor nicotinic alpha 6 subunit)
- CLOCK (clock circadian regulator)
- CNR1 (cannabinoid receptor 1)
- COMT (catechol-O-methyltransferase)
- DISC1 (DISC1 scaffold protein)
- DRD1 (dopamine receptor D1)
- DRD2 (dopamine receptor D2)
- DRD3 (dopamine receptor D3)
- FOSB (FosB proto-oncogene, AP-1 transcription factor subunit)
- GRM5 (glutamate metabotropic receptor 5)
- MBP (myelin basic protein)
- MECP2 (methyl-CpG binding protein 2)
- MIR124-1 (microRNA 124-1)
- MOBP (myelin associated oligodendrocyte basic protein)
- NRG1 (neuregulin 1)
- OPRM1 (opioid receptor mu 1)
- PLP1 (proteolipid protein 1)
- RGS4 (regulator of G protein signaling 4)
- SLC1A2 (solute carrier family 1 member 2)
- SLC6A4 (solute carrier family 6 member 4)
- SNCA (synuclein alpha)
- TRPV1 (transient receptor potential cation channel subfamily V member 1)
